Disease: spastic quadriplegic cerebral palsy
Species: Xenopus tropicalis
Database: Alliance of Genome Resources disease annotations
Description: A spastic cerebral palsy that is characterized by non-progressive, variable spastic quadriparesis in multiple members of a family, in the absence of additional factors complicating pregnancy or birth, affecting all four limbs, and with difficulty with walking and talking.
Identifier: DOID:10970
Synonyms: inherited congenital spastic quadriplegia; inherited congenital spastic tetraplegia; quadriplegic infantile cerebral palsy; spastic quadriplegia; tetraplegic infantile cerebral palsy
Parent terms: is a spastic cerebral palsy
Child terms with annotated genes: Halperin-Birk syndrome (1); spastic quadriplegic cerebral palsy 2 (1); spastic quadriplegic cerebral palsy 3 (3); hereditary spastic paraplegia 47 (1); hereditary spastic paraplegia 50 (1); hereditary spastic paraplegia 51 (1); hereditary spastic paraplegia 52 (1)
Evidence codes: IEA electronic annotation

Associated genes (2):
- hpdl (4-hydroxyphenylpyruvate dioxygenase like): implicated via orthology, IEA based on HPDL (Hsa)
- wdr45b (WD repeat domain 45B): implicated via orthology, IEA based on WDR45B (Hsa)

Further genes annotated to more specific terms (9):
- ap4m1 (adaptor related protein complex 4 subunit mu 1)
- ap4s1 (adaptor related protein complex 4, sigma 1 subunit)
- add3 (adducin 3)
- ap4b1 (adaptor related protein complex 4 subunit beta 1)
- add2 (adducin 2)
- kank1 (KN motif and ankyrin repeat domains 1)
- sec31a (SEC31 homolog A, COPII coat complex component)
- add1 (adducin 1)
- ap4e1 (adaptor related protein complex 4 subunit epsilon 1)
